Set: oral premalignant lesions
Species: Homo sapiens
Database: Harmonizome dataset GAD Gene-Disease Associations
Description: disease cluster belonging to disease group cancer (Genetic Association Database)
Set type: disease
Association: gene-disease associations curated from genetic association studies
Measurement: genetic association by data aggregation from genome-wide association and other genetic association studies

Genes (21):
MIR100, MIR608, MIR26A1, GEMIN4, MIR219A1, HUWE1, MIR423, RAN, MIR373, MAP3K12, INKA2, MIR492, AGO2, MIR196A2, MIR30A, DGCR8, MIR604, MIR124-1, MIR30C1, AGO1, DICER1
